appendiceal neoplasm
Homo sapiens, Alliance of Genome Resources disease annotations

Tumors or cancer of the APPENDIX.

Identifier: DOID:11240
Synonyms: appendiceal neoplasms; appendix neoplasm; neoplasm of appendix
Parent terms: is a intestinal benign neoplasm; is a Cecal Neoplasms
Evidence codes: IAGP association of genotype and phenotype; IEP expression pattern

Associated genes (2):
- DAXX (death domain associated protein): implicated, IAGP PMID:30962504
- NAP1L1 (nucleosome assembly protein 1 like 1): marker, IEP PMID:16794389
